Organism: Homo sapiens
Source: Human Protein Atlas

Genes (30):
KCND2 KDM5A SETD5 AUTS2 DIPK2A NLGN4X EN2 CACNA1C SLC9A9 CNTNAP2 MECP2 CAPRIN1 PTCHD1 CEP41 NLGN3 BCKDK TMLHE SHANK2 ZMYM3 DIPK2B EIF4E MARK1 RPL10 CHD8 CTNND2
SYNGAP1 NLGN1 KCTD13 EFR3A SCN1A

Gene class: Autism
